microRNA set: focal adhesion assembly
Species: Homo sapiens
Database: miEAA, miRPathDB GO Biological process mature

microRNAs (27):
- hsa-miR-1-3p
- hsa-miR-125a-5p
- hsa-miR-126-3p
- hsa-miR-133b
- hsa-miR-135a-5p
- hsa-miR-138-5p
- hsa-miR-146a-5p
- hsa-miR-148a-3p
- hsa-miR-152-3p
- hsa-miR-153-3p
- hsa-miR-182-5p
- hsa-miR-200b-3p
- hsa-miR-200c-3p
- hsa-miR-203a-3p
- hsa-miR-205-5p
- hsa-miR-206
- hsa-miR-21-5p
- hsa-miR-27a-5p
- hsa-miR-296-5p
- hsa-miR-29a-3p
- hsa-miR-29c-3p
- hsa-miR-31-5p
- hsa-miR-429
- hsa-miR-451a
- hsa-miR-574-3p
- hsa-miR-638
- hsa-miR-9-5p
